Spectrin
Homo sapiens, Enrichr library Pfam Domains 2019

Set type: genes whose proteins contain a domain or belong to a family
Resource: https://pfam.xfam.org/

Genes (22):
- SYNE1 (spectrin repeat containing nuclear envelope protein 1)
- SPTBN4 (spectrin beta, non-erythrocytic 4)
- SPTA1 (spectrin alpha, erythrocytic 1)
- DRP2 (dystrophin related protein 2)
- SPTAN1 (spectrin alpha, non-erythrocytic 1)
- SPTB (spectrin beta, erythrocytic)
- ACTN3 (actinin alpha 3)
- MCF2L (MCF.2 cell line derived transforming sequence like)
- ACTN4 (actinin alpha 4)
- SPTBN5 (spectrin beta, non-erythrocytic 5)
- SPTBN1 (spectrin beta, non-erythrocytic 1)
- SYNE2 (spectrin repeat containing nuclear envelope protein 2)
- TRIO (trio Rho guanine nucleotide exchange factor)
- UTRN (utrophin)
- ACTN1 (actinin alpha 1)
- SPTBN2 (spectrin beta, non-erythrocytic 2)
- ACTN2 (actinin alpha 2)
- DMD (dystrophin)
- SYNE3 (spectrin repeat containing nuclear envelope family member 3)
- DST (dystonin)
- KALRN (kalirin RhoGEF kinase)
- MACF1 (microtubule actin crosslinking factor 1)
